Organism: Macaca mulatta
Source: Gene Ontology annotations
Aspect: molecular function
Evidence codes: IBA biological aspect of ancestor; IEA electronic annotation

Genes annotated directly (3):
- FITM1 (fat storage inducing transmembrane protein 1): enables, IEA
- CETP (cholesteryl ester transfer protein): enables, IBA; IEA
- FITM2 (fat storage inducing transmembrane protein 2): enables, IEA

GO term: triglyceride binding
Binding to a triester of glycerol.
Identifier: GO:0017129
Synonyms: triacylglycerol binding
Parent terms: is a lipid binding
